Organism: Homo sapiens
Source: ENCODE eCLIP, as collected in the RBP Gene Set Collection v1.0
Content: genes whose RNA carries reproducible eCLIP peaks of the protein in the named cell line

Bound RNAs (879):
RBM19, GADD45GIP1, ECPAS, MAT2A, FTCD, RILPL1, HSP90B1, CLTC, SDC2, TRIM4, TAF1, TGOLN2, MARCKS, NOL7, CHAF1A, RAD50, WSB1, CPQ, PATJ, ABCF1, NUCKS1, DHX15, ANKRD17, PEG3, NR1H4,
AUP1, RPS24, ATP7B, POLR1D, RBM26, SUPT6H, MAP4K3, RPLP2, BRD4, TNRC18, GSDMB, COL18A1, AKR1C3, ENO1, ATG4B, NCKAP1, ACSL4, NEMF, POR, OPA1, ATRN, LMNA, EPB41L2, CCN2, PAXBP1,
VEGFA, TTC21B, SF3B6, EAPP, CPSF6, LONP2, ZFR, FOXJ3, NAP1L1, TAB3, DRAP1, SNRNP70, ITGB5, HDLBP, TRIM44, VAV2, ALCAM, NUDCD3, BRD3, SLC4A7, MTUS1, CHD9, RPS18, FABP1, SAMD1,
CALD1, PAWR, CDC50A, MORF4L2, TM9SF4, ASPH, RPL38, EIF4G2, ITGA2, WWC2, AP3D1, PABPN1, FDPS, CYP51A1, FNBP4, CLINT1, BSDC1, GTF2I, HSPA5, MTHFD1L, PDXDC2P-NPIPB14P, DDX18, MPHOSPH8, ELP1, EPCAM,
SORT1, PCF11, CCDC47, TRPM7, SORBS1, FAM193A, MACF1, CIZ1, KLC1, AFDN, TPM1, MLLT10, CDC37, DHFR, AARS1, LRRC59, RELN, FMNL2, RALGAPA2, SCN9A, ATAD2, SRSF6, TUT7, TFRC, CCDC183,
DHCR7, VIL1, AGAP1, UBB, AKAP17A, ACTN4, BCL2L2-PABPN1, ZNF638, ATP13A3, RBM33, SOX12, LSM14A, RALGAPA1, ORC2, NBR1, B3GNT2, NFKBIA, RPS4X, TPR, RBM14-RBM4, ITIH2, KDELR2, C2orf42, SRSF11, AZGP1,
ARHGEF12, GFPT1, LRP5, NPM1, SND1, APOC1, RABL6, CXADR, GNL3, ID2, GLS, LDLR, EIF5B, TIMCC, STK4, DHX36, SCARB1, APOB, PSMA7, MYH10, PRRC2C, KDM4C, ACSL3, EIF3L, GON4L,
LUC7L2, LRP1, SLC4A1AP, WDR26, PDIA6, RPL14, METAP2, ASXL1, TLE1, ATRX, PRPF6, CNOT1, AHNAK, BCL6, NCBP2, PPP4R2, EIF2S2, CALR, SRRM2, TPX2, ALB, CTNNBL1, SEPTIN9, BPTF, APLP2,
GPC3, ILF2, TARDBP, COL9A3, PUS10, ERBB3, COPB1, FMC1-LUC7L2, ARID4B, NCOA4, LRBA, ENPP3, MAT1A, RPL35, HNRNPR, HMGCS1, IST1, NOP58, ANP32E, SLC6A8, FST, SRP14, TJP2, DDX17, SLC38A2,
HP1BP3, GK, TOP2B, ARCN1, RBM14, ATP5PD, APP, MLLT6, WDR43, PDIA4, SCN1A, PHF10, ETFB, PHKA2, ZKSCAN1, RABGGTB, ARIH2, SPATS2L, CDV3, NARS1, AFF4, ARHGEF28, IGF2BP2, LPIN2, PDXDC1,
TOMM20, PHLPP1, CSNK1D, YWHAE, TBCK, SEC31A, BCLAF1, SLC26A6, USP7, MYH9, HNRNPA2B1, SRPK1, FN1, EWSR1, ATF2, DOT1L, MARCHF7, EP300, PLD1, ITPRID2, SEC23A, SMARCA1, RPS4Y1, TMEM165, ARGLU1,
RNF216, CLIC1, HNRNPD, MYO10, CANX, SCAF8, PROC, SERPINF1, SOD2, MTCH1, BNIP3L, SNRNP200, RAPGEF5, FARP1, MAN2A1, RAD21, RNF181, CTNNA1, ENGASE, HDGFL2, SENP3-EIF4A1, RACK1, XGY2, RPS11, SUPT5H,
FRAS1, A2M, PPM1G, ARIH1, HNRNPK, CPE, GIGYF2, TXNIP, DHX8, RPS6, TCIM, TNRC6B, COPB2, MBNL2, CTSB, HELZ, DHX38, GOLGB1, NCOR1, NUCLEOLIN, RPL19, ERCC3, NGDN, MAP4K4, C11orf58,
USP24, PTPRK, RPS14, RNF213, STIP1, MTR, NOM1, SPIDR, TOP1, SRSF5, RPL4, EFNA1, MTDH, WNK1, SERPINE1, CYCS, LINC02866, DDX39B, ZMYND8, NFAT5, DCDC2, COL27A1, RANBP2, HNRNPC, NEDD9,
ATP6V1G1, CCNL2, UGP2, P4HB, RPS6KA3, AGPS, IPO5, FAT1, SAFB2, SPECC1L, FMO5, RIOK3, CHD3, SERPIND1, CDC73, RPS8, PTPN12, SLC5A6, STAU1, ADGRG6, ATP5IF1, SSR1, WDR59, ANKHD1, CHMP4B,
DNHD1, CARD10, PABPC1L, PTCD3, UBC, LAMB1, STX16, KTN1, MAP4, EIF4B, LRPPRC, SON, RRP12, RBM5, KRT18, ILF3, RPL17, LARS1, RPL31, SFXN1, ACIN1, RBM6, U2SURP, SCML1, KIF5B,
PLCG1, PDS5A, DBI, RPL5, TXLNA, OGT, SFSWAP, UBXN4, SMG1P1, HSPD1, SLC2A3, STAMBP, FTH1, RANGAP1, MYSM1, CHD8, PRPF8, PDIA3, IPO7, ZDHHC14, AKAP9, TTC3, MAGI1, THRAP3, GOLGA8B,
SRCAP, TACC1, AIMP1, XRN2, SPAG9, ERLIN1, OS9, PCK1, GLUL, RRP1B, HNRNPM, CCNL1, CEACAM1, SERPINA1, ITGA1, CDC42BPB, HNRNPUL2-BSCL2, SF1, TMF1, NCBP3, GGNBP2, CLU, HIRA, FLNB, CASC3,
SELENOP, SEC63, C19orf53, PTMA, SRRM1, TRA2A, STK39, SOX9, RNASET2, RBM39, AFP, EZH2, ABCC2, NASP, CUL4A, FGG, AP2B1, SH3D19, ROBO1, INTS10, RNF128, CREBZF, TRIP12, CFLAR, SEPTIN2,
HNRNPDL, DSP, CHMP4A, DVL3, CEBPZ, SMARCA4, SMG1, IGF1R, CDK12, ARL6IP4, DYNC1H1, NSD2, NRDC, PELP1, F5, SMC4, C22orf39, SUPT16H, HK2, MIA2, KIF16B, HMGB2, PHF3, BAZ1A, CCDC82,
GPBP1L1, KDM3A, LLGL2, PLIN2, ADAM10, RPL24, CEP95, VMP1, GSN, LENG8, CTNNB1, PGK1, KMT2C, EIF3H, ITSN2, QARS1, RBMS1, TNRC6A, CHD1L, DAGLB, GOLIM4, RPS27, CDH2, CCAR1, C5,
NKTR, MYO6, PKM, CLTA, PKN2, HNRNPH3, RPL22, CAST, CWC15, YTHDC1, EHBP1, USP10, ATP5ME, DDX5, PTPRF, PUM1, CD46, NFRKB, PRPF40A, PTTG1IP, SLC23A2, FOXN3, FBXO9, HNMT, RSF1,
SLTM, PDK1, KLHDC2, PNN, TRMT11, STX16-NPEPL1, RPS20, ADAM9, DHX16, MESD, SUGP2, SF3B2, MTTP, HNRNPUL2, ERC1, BTAF1, SMARCC1, UTRN, NSA2, XRCC5, RAB17, EIF3C, EIF4G1, RPL37A, ITPR2,
DCAF11, MORF4L1, SHANK2, ROCK2, EIF3A, ATF7IP2, YBX3, TIA1, BIRC5, RERE, SBF2, ATP1A1, RAB3GAP1, IGSF1, FAM13A, HNRNPA3, ACSL5, CAPRIN1, RBM25, TGFBR3, ZFC3H1, HEATR5A, CFB, PPP1R21, ST6GAL1,
ARHGAP18, TAF15, ARFGEF2, HSPA9, BIRC6, PRKAR1A, RPL27, SLC9D1, PPP4R3B, LSS, GLYR1, HSP90AB1, TBC1D8, HOOK1, ERLEC1, SOS1, SLC16A1, KAT2A, TAF1D, PNISR, PCYT2, AMBP, TGFBR2, GLG1, RNF20,
TRIO, KMT2A, LUC7L3, WAC, SAT1, EIF1, CHD2, NUDC, C3, NINL, IGF2R, SETD5, CLCN6, RRBP1, CNBP, SERBP1, PDIA5, TFPI, CFI, LUC7L, BNIP3, RNF19A, ATXN2L, SQLE, SART3,
UQCRB, DOCK5, ANP32B, NDUFA13, TANK, FNDC3B, GTF3C1, RTKN, ATM, SENP6, NID1, PTPRN2, PLOD2, HECTD1, BCL2L1, LMO7, NOP56, ITGB1, HSPA8, RPS25, PEG10, SMC3, HSP90AA1, PIAS4, MDM4,
RFC1, BDP1, SPECC1L-ADORA2A, IQGAP2, DST, TUT4, CTNND1, H1-0, GOLGA3, PLEKHA1, CHD6, PCGF5, SSB, PDAP1, ANKHD1-EIF4EBP3, KIZ, ACBD3, DYNC1LI2, P3H1, OGA, IARS1, SORL1, ERRFI1, ZNF148, MIA3,
MINK1, XPO1, CREBBP, VPS13A, CHD4, TPM4, NRBP1, USP34, PPP6R3, VPS54, SCFD1, TM9SF3, TAX1BP1, CSTF1, FREM1, EEF1A1, NACA, SLC39A10, SLC22A23, PDXDC2P, KRT8, NDUFS1, NAA15, ITIH3, AKR1C1,
SNX6, BCAM, FUBP1, SH3PXD2A, MIR6824, PARP4, ITM2B, NMT1, STK25, CALU, PRPSAP1, PTK2, PCBP2, HOOK3, UBR4, CWC22, CLSTN1, PRP4K, PHYHIPL, ATP6V1G2-DDX39B, MBTPS1, KDM1A, MAN1B1, ERO1A, GIGYF1,
NONO, VIRMA, RDX, HNRNPUL1, HGD, MKLN1, FUS, PSAP, PPP6R2, PSME1, ZNF207, HIPK2, ENPP1, KANK1, NAT10, SFPQ, MORC2, DNAJA1, AP1G2, LAMC1, PYGL, IMPA2, SIK3, TBC1D5, HUWE1,
MYO18A, ACSS2, LRRFIP1, CFDP1, SLC39A14, MATR3, BRD9, ELL2, SLC7A2, PLCB1, KIF1B, SEPTIN10, FGL1, NPC1, ZIM2, NEDD8, EPS8L2, PCSK6, TF, CEP250, POLR3E, RSL1D1, RPS27A, KIF22, MYC,
RPL32, AEBP2, MAN1A1, ZMIZ1, SRSF4, TOP2A, IGFBP1, SPTBN1, DLK1, DIDO1, PFDN4, ONECUT1, RPL17-C18orf32, FAM114A1, UQCRQ, NEDD8-MDP1, HYOU1, TARBP1, AGT, DOCK7, PIAS2, NOB1, ZDHHC7, SRSF3, GDI2,
PHIP, DDX3Y, SRSF1, BAZ1B, ANKRD11, FGB, CLNS1A, UBN1, FDFT1, ATP11A, CREB3L2, PELO, MALRD1, HMGCR, DYNC1I2, H1-2, SF3B1, CDK5RAP2, NFIA, EIF3B, CP, KDM5A, SNX25, EML4, TOMM5,
PKP4, ATP1B1, UBR5, GOLGA4, PCM1, CHD7, CAPRIN2, TMEM123, NUDCP1, KNOP1, SPTAN1, CLK1, SMCHD1, ETS2, HNRNPU, ELP2, GSPT1, EIF4A1, EEF2, UPF2, RPL11, PRKDC, UGGT1, HDAC6, ARHGEF7,
DCAF8, PHF14, DDRGK1, USP48

RNA-binding protein and cell line: ZNF800 HepG2
